Disease: terminal osseous dysplasia
Species: Xenopus laevis
Database: Alliance of Genome Resources disease annotations
Description: A syndrome characterized by skeletal dysplasia of the limbs, pigmentary defects of the skin, and recurrent digital fibroma during infancy that has material basis in heterozygous mutation in the FLNA gene on chromosome Xq28.
Identifier: DOID:0112149
Synonyms: digital osseous dysplasia with facial pigmentary defects and multiple frenula; ODPD; ODPF; ODPF syndrome; terminal osseous dysplasia and pigmentary defects; terminal osseous dysplasia-pigmentary defects syndrome
Parent terms: is a X-linked monogenic disease; is a autosomal dominant disease; is a pigmentation disease; is a syndrome; is a osteochondrodysplasia; is a Congenital Foot Deformities; is a Congenital Hand Deformities
Evidence codes: IEA electronic annotation

Associated genes (2):
- flna.L (filamin A L homeolog): implicated via orthology, IEA based on FLNA (Hsa)
- flna.S (filamin A S homeolog): implicated via orthology, IEA based on FLNA (Hsa)
